Disease: Seckel syndrome
Species: Homo sapiens
Database: GenCC gene-disease validity submissions
Identifier: MONDO:0019342

Genes (14):
- ATR (ATR checkpoint kinase): supportive (autosomal recessive, Orphanet) PMID:12640452
- ATRIP (ATR interacting protein): supportive (autosomal recessive, Orphanet) PMID:20301772 PMID:23144622; limited (autosomal recessive, PanelApp Australia) PMID:23144622
- CENPE (centromere protein E): supportive (autosomal recessive, Orphanet) PMID:24748105
- CEP152 (centrosomal protein 152): supportive (autosomal recessive, Orphanet) PMID:21131973
- CEP295 (centrosomal protein 295): supportive (autosomal recessive, Orphanet) PMID:38154379
- CEP63 (centrosomal protein 63): supportive (autosomal recessive, Orphanet) PMID:21983783
- CPAP (centrosome assembly and centriole elongation protein): supportive (autosomal recessive, Orphanet) PMID:20522431
- DNA2 (DNA replication helicase/nuclease 2): supportive (autosomal recessive, Orphanet) PMID:24389050
- NIN (ninein): supportive (autosomal recessive, Orphanet) PMID:22933543
- NSMCE2 (NSE2 SUMO ligase component of SMC5/6 complex): supportive (autosomal recessive, Orphanet) PMID:25105364
- NUP85 (nucleoporin 85): supportive (autosomal recessive, Orphanet) PMID:34170319
- PLK4 (polo like kinase 4): supportive (autosomal recessive, Orphanet) PMID:25320347 PMID:25344692
- RBBP8 (RB binding protein 8, endonuclease): supportive (autosomal recessive, Orphanet) PMID:21998596
- TRAIP (TRAF interacting protein): supportive (autosomal recessive, Orphanet) PMID:26595769
